# GPI

Organism: Homo sapiens
Source: miEAA, NPInter precursor

microRNAs (3):
hsa-mir-1296, hsa-mir-150, hsa-mir-320a
